Organism: Mus musculus
Source: Gene Ontology annotations
Aspect: biological process
Evidence codes: IBA biological aspect of ancestor; IDA direct assay; IEA electronic annotation; IGI genetic interaction; IMP mutant phenotype; ISO sequence orthology; ISS sequence or structural similarity

Genes annotated directly (18):
- Cnot1 (CCR4-NOT transcription complex, subunit 1): involved in, IMP PMID:22367759; IEA; ISO
- Cnot2 (CCR4-NOT transcription complex, subunit 2): involved in, IMP PMID:22367759; IBA; IEA; ISO
- Cnot3 (CCR4-NOT transcription complex, subunit 3): involved in, IMP PMID:22367759; IBA; IEA; ISO
- Elavl1 (ELAV like RNA binding protein 1): involved in, IMP PMID:24394384
- Hmga2 (high mobility group AT-hook 2): involved in, ISS; ISO
- Kat2a (K(lysine) acetyltransferase 2A): involved in, IMP PMID:30270482
- Kdm3a (lysine (K)-specific demethylase 3A): acts upstream of or within, IGI with Tcl1 PMID:17938240
- Mir294 (microRNA 294): acts upstream of or within, IDA PMID:20975942
- Ncoa3 (nuclear receptor coactivator 3): acts upstream of or within, IMP PMID:22977234
- Nfya (nuclear transcription factor-Y alpha): acts upstream of or within, IDA (regulates stem cell population maintenance) PMID:22969033
- Ptn (pleiotrophin): involved in, IMP PMID:21791434
- Sav1 (salvador family WW domain containing 1): acts upstream of or within, IMP (occurs in skin) PMID:18369314
- Smo (smoothened, frizzled class receptor): acts upstream of or within, IMP (occurs in hair follicle; regulates stem cell population maintenance) PMID:17199044
- Tal1 (T cell acute lymphocytic leukemia 1): acts upstream of or within, IMP (regulates stem cell population maintenance) PMID:19850742
- Tcf7l1 (transcription factor 7 like 1 (T cell specific, HMG box)): acts upstream of or within, IMP (regulates stem cell population maintenance) PMID:18347094; IMP (regulates stem cell population maintenance) PMID:18467660
- Tcl1 (T cell lymphoma breakpoint 1): acts upstream of or within, IGI with Kdm4a PMID:17938240
- Wdr43 (WD repeat domain 43): involved in, IMP PMID:31128943
- Zc3h13 (zinc finger CCCH type containing 13): involved in, IMP PMID:29547716

Further genes annotated to more specific terms (58):
Taf6l, Smarca2, Ing2, Esrrb, Bicral, Rbbp7, Hdac2, Arid4a, Brms1, Sap130, Wnt9b, Smarcb1, Sap30, Smarcd1, Bmp7, Arid1a, Taf5l, Tead3, Smarce1, Suds3, Sin3a, Bicra, Actl6a, Hdac1, Actl6b,
Bcl7a, Rest, Smarcc1, Rbbp4, Bclaf3, Prdm14, Sirt6, Bcl7c, Loxl2, Kdm2b, Smarca4, Brms1l, Dsg2, Tead1, Myc, Zfp706, Yap1, Phf10, Actb, Bcl7b, Tead4, Ogt, Trp63, Sap30l, Brd9,
Ss18, Lbh, Tet1, Sinhcaf, Dpf2, Zfp322a, Ing1, Arid4b

GO term: regulation of stem cell population maintenance
Any process that modulates the frequency, rate or extent of stem cell population maintenance.
Identifier: GO:2000036
Parent terms: is a regulation of developmental process; is a regulation of multicellular organismal process
Regulates: regulates stem cell population maintenance
Child terms with annotated genes: negative regulation of stem cell population maintenance (22); positive regulation of stem cell population maintenance (52); regulation of somatic stem cell population maintenance (6)
